Organism: Rattus norvegicus
Source: Gene Ontology annotations
Aspect: biological process
Evidence codes: IEP expression pattern; ISO sequence orthology

Genes annotated directly (4):
- Lhx1 (LIM homeobox 1): involved in, IEP PMID:9496787
- Wt1 (WT1 transcription factor): involved in, ISO
- Pdgfrb (platelet derived growth factor receptor beta): involved in, IEP PMID:10734101
- Pax8 (paired box 8): involved in, ISO

GO term: metanephric comma-shaped body morphogenesis
The process in which the metanephric comma-shaped body is generated and organized. The metanephric comma-shaped body is the precursor structure to the metanephric S-shaped body that contributes to the morphogenesis of a nephron in the metanephros.
Identifier: GO:0072278
Parent terms: is a comma-shaped body morphogenesis; part of metanephric nephron morphogenesis
